PMC5916961 F1
Homo sapiens, Enrichr library PFOCR Pathways 2023

Study: PMC5916961
Set type: genes read from a pathway figure of a published paper
Resource: https://pfocr.wikipathways.org/

Genes (12):
ECSIT, IRF3, IRF7, MARCHF5, MAVS, NLRP3, TANK, TLR1, TLR2, TLR4, TLR7, TRAF6
